DNA strand resection involved in replication fork processing
Rattus norvegicus, Gene Ontology annotations

The 5' to 3' exonucleolytic resection of DNA at the site of a stalled replication fork that contributes to replication fork processing.

Identifier: GO:0110025
Parent terms: is a DNA metabolic process; part of replication fork processing
Aspect: biological process
Evidence codes: IEA electronic annotation; ISO sequence orthology; ISS sequence or structural similarity

Genes annotated directly (6):
- Samhd1 (SAM and HD domain containing deoxynucleoside triphosphate triphosphohydrolase 1): involved in, IEA; ISO
- Exo1 (exonuclease 1): involved in, IEA; ISO
- Nbn (nibrin): involved in, ISO
- Rad50 (RAD50 double strand break repair protein): involved in, ISO
- Mre11 (MRE11 double strand break repair nuclease): involved in, ISS; ISO
- Rbbp8 (RB binding protein 8, endonuclease): involved in, ISO
